B cell surface signature (S2)
Homo sapiens, Blood transcription modules (Li and others, 2014)

Genes (169):
SELE PLP1 USH2A CD19 EDNRB CALHM6 PCDHB4 NT5E MS4A1 TRHDE GHR SLITRK6 CNR1 TSPAN13 PTPRR FCRL2 FCRL5 CELSR1 SLC13A1 PCDHB14 JAM2 NOX4 NRXN3 SLC44A5 SCN3A
SLC12A1 HLA-DOA HLA-DRA PCDH9 ADGRB3 CD79B UGT2A3 ABCA8 CD79A CDH5 BTLA TRPC1 CD180 ROBO2 TMEM100 ARHGAP42 GPR85 CD72 MOGAT2 OR2J2 GRM5 PCDHB16 PCDHB8 IFNLR1 CD22
OR1E1 LRRC19 ADAM7 EGF CLCA4 TMEFF2 SEMA4B NCAM2 GYPA SLC5A7 PPP1R3A TMEM47 TRPC7 TMEM156 AGTR1 CXCR5 FCGR2B ABCB4 AVPR1A SYT2 SLC6A16 TACR3 PLPPR4 FLRT2 MC3R
CD24 CSPG4 SLC17A6 GPR6 P2RX5 GPR37 TM4SF20 CCR9 NPY1R PCDHA3 GABRB1 OR12D3 IL13RA2 ITGB6 ADGRL3 HEPACAM2 FCRL3 HTR1E CSMD1 CHRM2 ASTN1 HLA-DPB1 OR2W1 HRH4 FCRL1
KCNMB3 CCR6 PCDH10 IL5RA KCND2 HLA-DMA PTPRK GYPE KCNE4 CHRNB4 C11orf87 CHL1 NLGN4Y LRRTM4 SGCE ITM2C GABRA5 PCDH20 GABBR1 LY9 CD200 OR11A1 POPDC3 CD37 TAAR2
ADAM28 CLDN8 BTC FREM2 TAS2R13 TPTE PLD4 SLC26A7 NLGN1 SSPN LHCGR CR2 LRP1B ADGRL2 NMBR SCN1A CADM2 DCC SLC30A10 HHLA2 PDZK1IP1 ADGRV1 PCDHB15 F2RL3 HEPH
CNTNAP3 IMPG2 GJC1 PTH2R FCMR JAM3 PCDHB10 SLC6A15 TLR10 HLA-DOB PDPN HLA-DPA1 SLC24A1 EPHA3 GPR87 ADGRF5 CD52 CXADR GP5
